# abnormal nervous system dopamine level

Organism: Mus musculus
Source: Mouse Genome Informatics, Mammalian Phenotype annotations of single-gene genotypes

aberrant concentration of dopamine in the one or more tissues or fluids of the nervous system

Genes whose perturbation gives this phenotype (3):
- Cmya5 (cardiomyopathy associated 5): Cmya5<tm1Cap>/Cmya5<tm1Cap> PMID:34037836
- Tafa1 (TAFA chemokine like family member 1): Tafa1<tm1(KOMP)Vlcg>/Tafa1<tm1(KOMP)Vlcg> PMID:31689372
- Vps35 (VPS35 retromer complex component): Vps35<tm1.1Mjff>/Vps35<tm1.1Mjff> PMID:30155515; Vps35<tm1.1Mjff>/Vps35<+> PMID:30155515

Further genes annotated to more specific terms (8):
- Lrtm2 (leucine-rich repeats and transmembrane domains 2)
- Pah (phenylalanine hydroxylase)
- Cdh2 (cadherin 2)
- Ppargc1a (peroxisome proliferative activated receptor, gamma, coactivator 1 alpha)
- Cdnf (cerebral dopamine neurotrophic factor)
- Miat (myocardial infarction associated transcript (non-protein coding))
- Gpr88 (G-protein coupled receptor 88)
- Gch1 (GTP cyclohydrolase 1)

Identifier: MP:0020874
Parent terms: is a abnormal dopamine level; is a abnormal nervous system morphology
Child terms with annotated genes: decreased nervous system dopamine level (6); increased nervous system dopamine level (3)
